Organism: Homo sapiens
Source: UniBind robust binding sites (part 2 of 2)
Method: ChIP-seq peaks with a well-placed motif match, within 1000 bases of a transcription start site; from most of the collection's experiments

Genes with a site, most supported first, continued:
LINC00664, ZNF724, POP4, DPY19L3, DPY19L3-DT, NUDT19, ENSG00000267475, UBA2, LOC124904695, ZNF181, AC020910.5, U62631.1, FFAR1, LINC01531, ZBTB32, IGFLR1, NFKBID, ENSG00000280194, ALKBH6, ENSG00000248101, LOC101927572, WDR62, THAP8, CAPNS1, ZNF146,
ZNF565, ZNF566, ZNF566-AS1, ZNF790, ZNF383, ZNF570, ZNF569, ZFP30, DPF1, YIF1B, PSMD8, MAP4K1, EIF3K, ACTN4, SIRT2, NFKBIB, SARS2, MRPS12, ZFP36, MIR4530, RPS16, SUPT5H, TIMM50, DLL3, EID2B,
AC011500.3, ENSG00000269188, ZNF546, AKT2, PLD3, SERTAD1, AC010271.2, SHKBP1, RAB4B, ENSG00000171570, EGLN2, HNRNPUL1, CCDC97, LOC105372401, TGFB1, TMEM91, EXOSC5, CEACAM21, AC243960.1, ARHGEF1, CIC, MEGF8, ZNF575, ZNF428, SMG9,
KCNN4, ENSG00000224916, APOC4, GEMIN7, PPP1R37, ENSG00000267348, AC005757.1, FOSB, ERCC1, EML2-AS1, QPCTL, SNRPD2, ENSG00000279407, FBXO46, SIX5, ENSG00000267395, DMWD, CALM3, PPP5D1P, DACT3, DACT3-AS1, AC008622.2, ARHGAP35, ZC3H4, SAE1,
MIR3190, MIR3191, NOP53, LIG1, ZSWIM9, AC011466.1, GRWD1, PPP1R15A, BAX, GYS1, RUVBL2, SNRNP70, AC011450.1, RRAS, BCL2L12, IRF3, PRMT1, ADM5, IL4I1, ATF5, NUP62, KCNC3, POLD1, SPIB, SMIM47,
C19orf48P, TMEM277P, ETFB, AC008750.5, SIGLEC10, ENSG00000269181, RPL9P33, ZNF432, AC011468.5, PPP2R1A, ZNF766, ZNF816, ZNF816-ZNF321P, ZNF160, ZNF761, TPM3P9, ZNF331, PRPF31, TFPT, LENG1, RPS9, AC245052.1, LENG8, LENG8-AS1, LENG9,
ENSG00000275012, PPP6R1, RPL28, ISOC2, ZNF784, ZNF444, ZSCAN5A, ZSCAN5A-AS1, ZNF264, ZNF460, ZNF460-AS1, ZNF543, ZNF547, TRAPPC2B, ENSG00000268133, ZNF419, ENSG00000268107, ZNF416, ZNF211, ZNF671, ZNF552, ENSG00000268750, ZNF587B, LOC124904784, ZNF497,
ENSG00000252211, ENSG00000268230, ENSG00000269054, ZNF837, ZNF584, ENSG00000232098, ZNF446, AC012313.7, SLC27A5, AC012313.9, UBE2M, ENSG00000267858, TMEM18, TMEM18-DT, EIPR1, TRAPPC12, RNASEH1, RNASEH1-DT, ENSG00000286905, RSAD2, CMPK2, ENSG00000236790, AC092617.1, KIDINS220, ADAM17,
ENSG00000271855, YWHAQ, RRM2, ATP6V1C2, DDX1, SMC6, GEN1, TTC32, ENSG00000271991, PUM2, RHOB, ENSG00000290108, SF3B6, FAM228B, TP53I3, DNAJC27, DNAJC27-AS1, ENSG00000289567, ENSG00000224220, RAB10, SELENOI, MPV17, GTF3C2, GTF3C2-AS2, ZNF513,
IFT172, SUPT7L, SLC4A1AP, PPP1CB, LOC100505774, TRMT61B, WDR43, LCLAT1, MEMO1, DPY30, ENSG00000288937, RASGRP3, ENSG00000119812, STRN, NDUFAF7, CEBPZ, PRKD3, PRKD3-DT, LINC03063, CDC42EP3, RMDN2, ENSG00000235848, CYP1B1, CYP1B1-AS1, RNU6-951P,
SRSF7, GEMIN6, THUMPD2, LINC02898, COX7A2L, MTA3, ZFP36L2, LINC01126, LRPPRC, ENSG00000288707, PPM1B, ENSG00000273106, ENSG00000285542, PREPL, CAMKMT, SRBD1, PRKCE, RHOQ, ATP6V1E2, CALM2, ENSG00000273269, FOXN2, LOC105374593, AC008280.3, ACYP2,
ENSG00000289065, CIMIP6, SPTBN1, CFAP36, VRK2, AC068193.1, BCL11A, REL, REL-DT, PUS10, PEX13, USP34, USP34-DT, XPO1, LOC107985767, ENSG00000289855, COMMD1, UGP2, ENSG00000289943, AC012368.1, MIR4434, ENSG00000288986, SLC1A4, CEP68, LINC02245,
ACTR2, ENSG00000273763, LOC105369167, ETAA1, LINC01829, C1D, PPP3R1, AC017083.1, PLEK, ENSG00000203395, ARHGAP25, NFU1, GMCL1, MXD1, PCBP1-AS1, PCBP1, AC016700.3, LINC01816, C2orf42, SNRPG, TIMCC, AC022201.2, NAGK, AC007881.3, MCEE,
MPHOSPH10, TPRKB, MOB1A, DCTN1, WDR54, ENSG00000159239, C2orf81, INO80B, INO80B-WBP1, WBP1, MOGS, AC005041.5, MRPL53, AUP1, HTRA2, MRPL19, TMSB10, AC022210.2, KCMF1, ENSG00000290085, TGOLN2, ENSG00000290110, MAT2A, PARTICL, GGCX,
VAMP8, IMMT, AC009309.1, KDM3A, RNU2-63P, LOC105374852, ENSG00000290104, IGKV4-1, ZNF514, ZNF2, ENSG00000289685, AC012307.1, STARD7, ENSG00000204685, LOC105373496, KANSL3, LMAN2L, CNNM4, COX5B, TMEM131, UNC50, COA5, TSGA10, LIPT1, ENSG00000273155,
MITD1, MRPL30, TXNDC9, EIF5B, RPL31, AC016738.1, LIMS1, GCC2-AS1, RANBP2, ZC3H8, POLR1B, SLC20A1, ENSG00000237753, ENSG00000234174, ENSG00000231292, DDX18, RPL17P15, RNU4ATAC, ENSG00000265451, NIFK-AS1, NIFK, MAP3K2, MAP3K2-DT, IWS1, SFT2D3,
POLR2D, UGGT1, ENSG00000289982, PLEKHB2, CXCR4, RN7SKP141, ARHGAP15, ACVR2A, ARL5A, STAM2, AC079790.2, ARL6IP6, PRPF40A, MARCHF7, AC009961.1, CD302, AC009961.4, TANK, ENSG00000224467, TTC21B, FASTKD1, PPIG, ENSG00000214369, METTL5, GORASP2,
DCAF17, METTL8, SLC25A12, DLX1, PDK1, ENSG00000225205, SP3, ENSG00000289296, CIRSR, SCRN3, WIPF1, ATP5MC3, MTX2, NFE2L2, AC079305.1, AGPS, AGPS-DT, PRKRA, PJVK, FKBP7, CWC22, ITGA4, ZC3H15, ITGAV, WDR75,
ENSG00000288866, ASNSD1, ASDURF, ENSG00000286165, ANKAR, AC005540.1, STAT4, SLC39A10, STK17B, GTF3C3, ANKRD44, COQ10B, HSPE1, HSPD1, HSPE1-MOB4, MOB4, CLK1, NIF3L1, PPIL3, NDUFB3, HYCC2, CFLAR, MTND5P25, NOP58, RNU6-474P,
ZDBF2, KLF7, MIR7845, IDH1, IDH1-AS1, PIKFYVE, KANSL1L, AC006994.2, ENSG00000233143, ARPC2, AAMP, PNKD, CTDSP1, AC021016.3, USP37, CNOT9, BCS1L, ZNF142, CNPPD1, ENSG00000290093, ABCB6, ANKZF1, ATG9A, STK11IP, ACSL3,
MRPL44, MFF, MFF-DT, ENSG00000289157, GPR55, ENSG00000235013, AC017104.1, AC017104.3, NUCLEOLIN, ENSG00000289018, PTMA, COPS7B, EIF4E2, TIGD1, MIR5001, INPP5D, RN7SL32P, USP40, HJURP, COPS8, COPS8-DT, UBE2F, UBE2F-SCLY, HES6, PER2,
ENSG00000283635, HDAC4, HDAC4-AS1, ANKMY1, DUSP28, CAPN10, CAPN10-DT, SNED1, HDLBP, SEPTIN2, FARP2, ATG4B, THAP4, PDCD1, SOX12, NRSN2-AS1, PSMF1, AL110114.1, SDCBP2, SDCBP2-AS1, IDH3B, ENSG00000228293, UBOX5, FASTKD5, RASSF2,
TMEM230, PCNA, GPCPD1, TMX4, ENSG00000229766, MKKS, JAG1, ESF1, NDUFAF5, ENSG00000212555, SNX5, MGME1, SEC23B, XRN2, AL117332.1, APMAP, AL035661.2, ACSS1, PYGB, GINS1, NANP, ZNF337-AS1, MCTS2, HM13-AS1, BCL2L1,
TM9SF4, AL121583.1, COMMD7, ENSG00000285382, CDK5RAP1, ENSG00000288878, CBFA2T2, AL121906.2, E2F1, ZNF341, LOC124904890, RALY, RALY-AS1, PIGU, TP53INP2, MYH7B, GSS, ENSG00000230155, CPNE1, RBM12, ROMO1, NFS1, RBM39, ENSG00000289872, AAR2,
MROH8, RPN2, MANBAL, TTI1, RPRD1B, AL391095.3, PPP1R16B, ENSG00000229976, TOP1, CHD6, SRSF6, ENSG00000288000, TOX2, TTPAL, STK4, STK4-DT, ZNF335, CD40, ZNFX1, ZFAS1, SNORD12C, ENSG00000274760, ENSG00000277830, SLC9A8, AL161937.1,
LINC01275, PTPN1, BCAS4, ADNP, ADNP-AS1, DPM1, MOCS3, AURKA, CSTF1, LINC01711, STX16, STX16-NPEPL1, GNAS, ENSG00000225806, ATP5F1E, ENSG00000289837, ENSG00000130703, ADRM1, CABLES2, AL357033.3, AL121845.4, ENSG00000268858, UCKL1, PRPF6, AL121581.2,
SAMSN1, MIR155, LINC00515, MRPL39, CCT8, SOD1, ENSG00000234509, CFAP298, CFAP298-TCP10L, PAXBP1, EPCIP-AS1, EPCIP, ENSG00000223799, IL10RB, GART, SON, ITSN1, CRYZL1, ENSG00000237945, SLC5A3, MRPS6, ENSG00000272657, ENSG00000159216, MORC3, AP000692.2,
CLDN14, AP000696.2, DSCR9, AP001432.1, VPS26C, AP001412.1, DYRK1A, AP001437.1, AP001437.2, PSMG1, AF129408.1, BRWD1, ENSG00000255568, ZNF295-AS1, ZBTB21, WDR4, AP001053.1, RRP1, AP001062.1, CFAP410, AP001062.2, PRMT2, ADA2, BCL2L13, ATP6V1E1,
AC016026.2, PEX26, AC016027.1, ENSG00000288683, HIRA, MRPL40, YDJC, CCDC116, PPIL2, MAPK1, IGLVI-70, IGLV4-69, IGLV8-61, ENSG00000233720, IGLV4-60, PRAME, PRAME-AS, IGLV3-25, IGLV3-19, IGLV3-16, VPREB3, SNRPD3, GUCD1, GGT1, GRK3,
GRK3-AS1, Z99774.1, ENSG00000275942, ENSG00000277941, CCDC117, THOC5, PES1, RNF185, MIR3928, RNU6-1128P, PIK3IP1, ENSG00000228839, PATZ1, ENSG00000213888, DRG1, EIF4ENIF1, AL096701.4, PISD, ENSG00000230866, APOL3, MYH9, MYH9-DT, TXN2, FOXRED2, GGA1,
ENSG00000100101, NOL12, DDX17, CBY1, FAM227A, JOSD1, GTPBP1, AL021707.3, AL021707.5, APOBEC3D, APOBEC3H, MIEF1, ATF4, TNRC6B, RBX1, RANGAP1, TEF, DESI1, XRCC6, SNU13, C22orf46P, SREBF2, SMDT1, RRP7A, ARFGAP3,
PACSIN2, MCAT, TTLL12, SAMM50, PARVB, PARVG, AL008718.2, UPK3A, SIRAL2, AL121672.1, TRMU, TBC1D22A, TRCR1, PIM3, TRABD, AL022328.3, SELENOO, TRABD-AS1, CR559946.1, NCAPH2, LMF2, SCO2, TYMP, CIMAP1B, CRBN,
BHLHE40, BHLHE40-AS1, THUMPD3, AC026191.1, THUMPD3-AS1, SETD5, TTLL3, JAGN1, BRK1, VHL, VGLL4, TAMM41, RAF1, ENSG00000290072, RPL32, XPC, LSM3, CCDC174, NR2C2, FGD5-AS1, EAF1, METTL6, HACL1, BTD, DPH3,
OXNAD1, RPL15, NKIRAS1, TOP2B, MIR4442, NGLY1, OXSM, CMC1, PDCD6IP, PDCD6IP-DT, GOLGA4, ACAA1, WDR48, SCN11A, ENSG00000284669, AC092053.2, SLC25A38, RPSA, EIF1B, ENTPD3-AS1, RPL14, CTNNB1, TRAK1, RPL7AP83, SEC22C,
NKTR, HIGD1A, ENSG00000280571, ZNF502, KIAA1143, KIF15, LZTFL1, AC099782.2, ENSG00000280173, PTPN23, PTPN23-DT, ELP6, MAP4, NME6, ENSG00000289043, PFKFB4, C3orf62, RHOA, TCTA, ENSG00000290318, DAG1, APEH, GNAI2, IFRD2, RASSF1,
RASSF1-AS1, PARP3, RRP9, RPL29, GLYCTK, GNL3, PBRM1, NEK4, RFT1, DCP1A, ACTR8, CCDC66, ARF4, ENSG00000272146, SLMAP, DNASE1L3, RPP14, HTD2, PRICKLE2, SUCLG2-DT, ARL6IP5, MIR1284, GBE1, NSUN3, DHFR2,
ENSG00000250562, GPR15, ENSG00000244153, TRMT10C, ZBTB11, ZBTB11-AS1, RPL24, ENSG00000244119, ALCAM, CBLB, ENSG00000288848, BBX, LINC01215, CIP2A, DZIP3, SLC35A5, ATG3, CCDC80, GTPBP8, AC074044.1, SIDT1, AC093010.2, ZBTB20, TMEM39A, TIMMDC1,
ENSG00000272662, PLA1A, GSK3B, GSK3B-DT, LRRC58, BTNL12P, POLQ, HCLS1, WDR5B, ENSG00000242531, WDR5B-DT, MYLK, SLC41A3, SEC61A1, RUVBL1, RPN1, ISY1, ISY1-RAB43, ENSG00000288996, HMCES, AC137695.3, H1-10, ENSG00000206417, RPL32P3, ATP2C1,
MRPL3, LOC105374114, ENSG00000214301, CDV3, ANAPC13, CEP63, ENSG00000288700, MSL2, STAG1, STAG1-DT, RNF7, ENSG00000285558, XRN1, U2SURP, U2SURP-AS1, DIPK2A, SERP1, EIF2A, MBNL1, MBNL1-AS1, DHX36, TIPARP, LINC00886, ENSG00000240875, RNA5SP146,
AC092944.1, GFM1, IL12A, BRD7P2, TRIM59, TRIM59-IFT80, TERC, Telomerase-vert, LRRC34, LRRIQ4, RNU4-38P, PHC3, SKIL, RPL22L1, TNIK, ENSG00000279673, ECT2, TBL1XR1, ZMAT3, NDUFB5, MRPL47, ENSG00000288698, TTC14, TTC14-DT, DNAJC19,
SOX2-OT, MCCC1, LAMP3, PARL, RPSAP31, ENSG00000283765, EIF2B5, ENSG00000272721, ABCF3, FAM131A, VPS8, MAP3K13, TMEM41A, TMEM41A-DT, TRA2B, ETV5, DNAJB11, TBCCD1, RNU6-1105P, GPS2P2, RFC4, ST6GAL1, MB21D2, OPA1, EEF1A1P23,
ATP13A3, ENSG00000233058, ENSG00000231770, LSG1, FAM43A, XXYLT1-AS1, ACAP2, PPP1R2, AC069213.1, RNF168, NAA50P2, FBXO45, WDR53, PAK2, ZNF141, ENSG00000251535, AC079140.6, ENSG00000248564, TACC3, TMEM129, MXD4, ENSG00000249673, NOP14, GRK4, TMEM128,
ENSG00000289032, MRFAP1L2, LINC02482, RNA5SP152, WDR1, ENSG00000289865, CPEB2, CPEB2-DT, CD38, LCORL, ATP5MGP3, PI4K2B, RBPJ, TBC1D19, TBC1D1, LIAS, RPL9, UGDH, UGDH-AS1, SMIM14, SMIM14-DT, RBM47, TMEM33, ENSG00000249771, GNPDA2,
TEC, SNORA26, DANCR, LOC107986281, MIR4449, AC104066.4, FIP1L1, ENSG00000282278, CLOCK, EXOC1-AS1, AASDH, ENSG00000269921, PAICS, POLR2B, UBA6, UBA6-DT, UTP3, COX18, MTHFD2L, AC093677.2, ODAPH, G3BP2, USO1, NUP54, ENSG00000286074,
CCNG2, MRPL1, HNRNPD, ENSG00000272677, HNRNPDL, SEC31A, THAP9, THAP9-AS1, COPS4, PLAC8, COQ2, HELQ, MRPS18C, ABRAXAS1, AFF1, C4orf36, NUDT9, GPRIN3, HPGDS, METAP1, MIR3684, ADH6, DAPP1, BANK1, SLC39A8,
UBE2D3, ENSG00000246560, CISD2, CXXC4, TBCK, AIMP1, FAM241A, NEUROG2-AS1, ANK2, MAD2L1, ENSG00000250938, ANXA5, EXOSC9, PLK4, NOCT, ELF2, ENSG00000288785, IL15, AC097658.3, ANAPC10, ABCE1, ENSG00000285713, OTUD4, SMAD1, GATB,
AC107074.1, FBXW7, MIR4453HG, MIR4453, RPS3AP18, MND1, MAP9, ETFDH, C4orf46, NAF1, TMA16, DDX60, NEK1, CLCN3, SAP30-DT, SAP30, FBXO8, CEP44, SPATA4, DCTD, WWC2, WWC2-AS2, LINC02363, AC099343.2, IRF2,
IRF2-DT, ENSG00000271538, MIR3945HG, MIR3945, SORBS2-AS1, FRG1, FRG1-DT, ENSG00000248925, PDCD6, PDCD6-AHRR, AC026740.1, LOC124900931, ENSG00000188002, SDHAP3, ENSG00000288549, NSUN2, SRD5A1, CCT5, ATPSCKMT, MARCHF6, MARCHF6-DT, DAP, DAP-DT, C5orf22, DROSHA,
AMACR, ENSG00000289791, NADK2, RICTOR, ENSG00000289196, RPL37, OXCT1, ENSG00000248668, FBXO4, AC008875.3, ENSG00000177738, ENSG00000251131, ANXA2R, ANXA2R-AS1, CCL28, TMEM267, AC114956.3, C5orf34, AC114956.1, PELO, ITGA1, MOCS2, MOCS2-DT, SNX18, MTREX,
DHX29, SETD9, AC008937.1, GPBP1, ENSG00000289152, SMIM15, ENSG00000251279, ZSWIM6, ENSG00000288936, IPO11, SREK1IP1, CWC27, PPWD1, CENPK, TRIM23, TRAPPC13, SHLD3, PIK3R1, ENSG00000248884, SLC30A5, AC010273.2, CCDC125, TNPO1, ENSG00000249085, ENSG00000249743,
HEXB, ENC1, CERT1, POLK, POC5, IQGAP2, TBCA, AP3B1, SCAMP1, SCAMP1-AS1, ARSB, ZFYVE16, ENSG00000289317, MSH3, DHFR, AC026726.1, ATG10, ENSG00000289462, MIR9-2, MEF2C-AS2, MEF2C, MEF2C-AS1, CETN3, CETN3-AS1, LYSMD3,
FABP5P5, RIOK2, AC008883.3, CHD1, LOC100289230, ST8SIA4, ENSG00000289912, PAM, FBXL17, ENSG00000286503, ENSG00000272523, ENSG00000289260, FER, PJA2, WDR36, AC008572.1, STARD4, STARD4-AS1, SRP19, COMMD10, ENSG00000271918, SEMA6A, SEMA6A-AS2, DMXL1, ENSG00000249494,
TNFAIP8, GRAMD2B, LMNB1, LMNB1-DT, C5orf63, ENSG00000279446, SLC12A2, SLC12A2-DT, CDC42SE2, RAPGEF6, RAD50, TH2LCRR, GDF9, UQCRQ, AFF4, AFF4-DT, ZCCHC10, ENSG00000287054, HSPA4, ENSG00000279691, AC113410.4, ENSG00000288758, TCF7, CDKL3, UBE2B,
ENSG00000273345, XTBD1, AC005355.1, SAR1B, CAMLG, C5orf24, TXNDC15, PCBD2, ENSG00000279799, VTRNA2-1, Vault-3, BRD8, CDC23, EGR1, ENSG00000289267, ETF1, ENSG00000289155, SIL1, ENSG00000280987, SNHG4, MZB1, EIF4EBP3, SRA1, WDR55, NR3C1,
LARS1, FBXO38, ENSG00000247199, CD74, SYNPO-AS2, DCTN4, ANXA6, ATOX1, G3BP1, LOC100652758, GALNT10, LARP1, MRPL22, HAVCR2, MED7, EBF1, LINC02202, MIR3142HG, GABRB2, ENSG00000253269, NPM1, MIR3912, FBXW11, ENSG00000288799, DUSP1,
ENSG00000288737, RPL26L1, RPL26L1-AS1, BNIP1, ENSG00000253172, ENSG00000253428, NOP16, HIGD2A, RNF44, MXD3, DOK3, FAM193B, ENSG00000272459, ENSG00000290043, HNRNPH1, CANX, HMGB3P22, MAML1, MAPK9-DT, CNOT6, LINC00847, HEIH, LINC01962, ENSG00000250222, DUSP22,
ENSG00000287265, IRF4, WRNIP1, LINC01011, FAM50B, LY86, AL158817.1, SNRNP48, BMP6, ENSG00000238076, GCNT2, PAK1IP1, C6orf52, TMEM14B, TMEM14B-DT, ENSG00000272162, AL022724.3, AL157373.2, HIVEP1, ENSG00000145979, ENSG00000289257, MCUR1, MYLIP, ATXN1, ENSG00000229931,
FAM8A1, ENSG00000286885, NUP153, ENSG00000272269, KIF13A, TDP2, ACOT13, C6orf62, LINC02828, ENSG00000288851, GMNN, RIPOR2, LOC105374981, AL133268.3, TRIM38, H3C1, H4C1, H2AC4, ENSG00000234816, H2BC3, H3C3, H2BC5, H1-4, ENSG00000289117, ENSG00000291338,
H2BC6, H3C4, H2AC7, H2BC7, ENSG00000282988, H4C5, H2BC8, H2AC8, H2AC9P, H3C7, H2BC9, H3C8, H4C8, ENSG00000289447, ENSG00000290055, ABT1, LINC00240, ENSG00000287966, H2BC11, H2AC11, H4C9, H2BC12, H2AC12, MIR3143, H3C10,
H2BC14, H2AC14, H2AC15, H2BC15, H2BC16P, H2AC16, H1-5, H3C11, H4C13, H3C12, AL358933.1, ZSCAN16-AS1, ZKSCAN8, ENSG00000226314, ENSG00000224157, HLA-F, ENSG00000225864, POLR1H, POLR1HASP, ENSG00000278773, PPP1R11, TRIM31, LINC02569, PRR3, GNL1,
MRPS18B, PPP1R10, DHX16, TUBB, GTF2H4, ENSG00000288473, HCG27, AL662844.4, HLA-C, ENSG00000288813, DDX39B, DDX39B-AS1, SNORD84, NFKBIL1, ATP6V1G2, ATP6V1G2-DDX39B, NCR3, PRRC2A, ENSG00000289375, C6orf47, CSNK2B, GPANK1, ENSG00000263020, ABHD16A, LSM2,
ENSG00000289637, SNORD48, SNHG32, WHR1, DXO, ATF6B, PBX2, HLA-DQB1, TAP1, PSMB9, BRD2, AL645941.1, HLA-DOA, KIFC1, SYNGAP1, ZBTB9, ENSG00000274259, ITPR3, UQCC2, HMGA1, ENSG00000288879, ILRUN, DEF6, RPL10A, FKBP5,
ENSG00000288747, MAPK14, RNF8, TFEB, TOMM6, USP49, BYSL, MED20, ENSG00000288721, CCND3, TAF8, TRERF1, TBCC, BICRAL, RPL7L1, PEX39, PEX6, CUL7, SRF, TTBK1, YIPF3, POLR1C, MRPS18A, HSP90AB1, MIR4647,
SLC35B2, MCM3, TRAM2, TRAM2-AS1, ENSG00000216775, LOC730101, GSTA4, RN7SK, CILK1, DST, BEND6, BAG2, ENSG00000226803, LMBRD1, COL19A1, FAM135A, FAM135A-AS1, RIMS1, MTO1, EEF1A1, SLC17A5, COX7A2, CDC50A, TMEM30A-DT, PHIP,
AL356776.2, TENT5A, SNX14, SYNCRIP, ENSG00000271793, ZNF292, LOC124901355, ORC3, RARS2, RNGTT, ENSG00000289931, PNRC1, MAP3K7, UFL1, ENSG00000233797, NDUFAF4, USP45, CCNC, ASCC3, ENSG00000260000, MTRES1, PDSS2, CD164, AL359711.2, MICAL1,
CDK19, RPF2, REV3L, TRAF3IP2-AS1, TRAF3IP2, MARCKS, DSE, KPNA5, MCM9, AL137009.1, HSF2, HINT3, ECHDC1, AKAP7, MED23, ENPP3, ENSG00000200895, ENSG00000219532, RPS12, SNORD101, MYB, AHI1, AHI1-DT, MTFR2, BCLAF1,
LOC124901408, IL22RA2, IFNGR1, TNFAIP3, ENSG00000237499, LOC102723690, ENSG00000272446, HIVEP2, ENSG00000232618, SF3B5, STX11, UTRN, STXBP5-AS1, LOC124901426, ZC3H12D, PPIL4, ZBTB2, DCPH1, RMND1, ESR1, AL590867.1, RPL31P29, TFB1M, ARID1B, LOC115308161,
TMEM181, SYTL3, MIR3918, EZR, LINC02901, TAGAP, ENSG00000288845, WTAP, SFT2D1, LOC100289495, RPS6KA2, CEP43, FAM120B, PDCD2, GPER1, ZFAND2A, ZFAND2A-DT, MAD1L1, NUDT1, MRM2, ENSG00000286192, EIF3B, AC072054.1, WIPI2, ACTB,
AC006483.2, AIMP2, PMS2, USP42, RPA3, UMAD1, ENSG00000283549, GLCCI1, COXFA4, AC007029.1, SNX13, ENSG00000279048, HDAC9, POLR1F, ITGB8, ITGB8-AS1, NUP42, ENSG00000289109, TRA2A, ENSG00000234999, SPMIP4, ENSG00000290106, ENSG00000288962, SNX10, LINC02981,
TAX1BP1, TAX1BP1-AS1, ENSG00000227014, PLEKHA8, GARS1, ENSG00000196295, LSM5, NT5C3A, HERPUD2, HERPUD2-AS1, AOAH, ELMO1, GPR141, ENSG00000290149, YAE1-DT, YAE1, ENSG00000188185, CDK13, ENSG00000259826, PSMA2, MRPL32, ENSG00000256646, COA1, UBE2D4, DBNL,
ENSG00000288746, POLM, YKT6, ZMIZ2, PPIA, H2AZ2, H2AZ2-DT, PURB, AC004854.2, MYO1G, HUS1, SEC61G, SEC61G-DT, MRPS17, CCT6A, PSPH, SUMF2, CHCHD2, ZNF736, ZNF273, GUSB, CRCP, ENSG00000290090, KCTD7, ENSG00000284461,
RABGEF1, AC027644.3, POM121, AC211476.2, BAZ1B, TBL2, GTF2I, RCC1L, ENSG00000289059, YWHAG, PTPN12, CD36, SEMA3A, DBF4, SLC25A40, ADAM22, AC003991.1, LOC124900238, ENSG00000225701, ENSG00000105793, ENSG00000280440, CLDN12, ENSG00000273299, AC002456.1, CDK14,
CDK6, ASNS, ARPC1A, ENSG00000284292, LOC105375421, PDAP1, BUD31, ZNF394, ZKSCAN5, ZNF655, ENSG00000272647, ZSCAN25, TRIM4, ZNF3, MIR93, MIR106B, ZCWPW1, MEPCE, ENSG00000184414, ENSG00000289886, LRCH4, FBXO24, MOSPD3, SRRT, UFSP1,
RNU6-1136P, FBXL13, ARMC10, NAPEPLD, DNAJC2, PSMC2, RINT1, AC005050.3, SLC26A4, PNPLA8, IFRD1, LOC128031837, ENSG00000288640, TMEM168, ENSG00000273571, ENSG00000276100, ING3, FAM3C, ZNF800, ENSG00000240579, TNPO3, TPI1P2, ENSG00000241102, TSPAN33, ZC3HC1,
LINC03008, TMEM209, LINC-PINT, MKLN1, MKLN1-AS, NUP205, ENSG00000289600, LUC7L2, AC083880.1, BRAF, SSBP1, WEE2-AS1, AC244472.1, TRBV29-1, TPK1, ENSG00000286171, AC073140.2, RNY4, RNY3, RNY1, GHET1, ZNF786, ZNF398, LOC155060, ZNF767P,
ZNF775, ENSG00000217825, NOM1, NCAPG2, ENSG00000289622, MSRA, ENSG00000260093, AC034111.2, ENSG00000253695, PINX1, MTMR9, AF131216.4, LONRF1, VPS37A, CNOT7, PCM1, ASAH1, ENSG00000245281, INTS10, CCAR2, LOC105379321, SLC25A37, KCTD9, CDCA2, DPYSL2,
PNOC, AC021678.2, DUSP4, ENSG00000285601, LOC107986935, DCTN6, DCTN6-DT, MAK16, TTI2, SNORD13, ERLIN2, LOC102723701, ASH2L, FGFR1, LINC03042, AC009630.2, KAT6A, ENSG00000271938, ENSG00000289603, THAP1, ENSG00000286837, FNTA, POMK, MCM4, PRKDC,
PCMTD1, ENSG00000228801, ENSG00000253924, RB1CC1, ENSG00000288818, TCEA1, LYN, RPS20, SNORD54, ENSG00000253603, UBXN2B, CHD7, AC022182.1, C8orf44-SGK3, ENSG00000245910, CSPP1, COPS5, EYA1, MSC-AS1, MSC, TERF1, RDH10, RPL7, UBE2W, ENSG00000258677,
ENSG00000286113, TMEM70, MRPS28, TPD52, ZBTB10, LOC105375924, RMDN1, OSGIN2, NBN, GEM, VIRMA, VIRMA-DT, LOC100128548, NDUFAF6, MTERF3, PTDSS1, RPL30, ENSG00000288752, VPS13B, VPS13B-DT, POLR2K, YWHAZ, SLEAR, ENSG00000202360, ZNF706,
LOC124902079, ENSG00000253633, KLF10, LOC101927245, ENSG00000253669, ENSG00000253320, EIF3E, EMC2, NUDCD1, ENY2, CSMD3, AC055788.1, RAD21, RAD21-AS1, MIR3610, MTBP, MRPL13, ZHX2, AC016405.2, ENSG00000272384, ZHX1, ATAD2, TYW2, LINC02964, PCAT2,
MYC, PVT1, MIR1204, MIR5194, ENSG00000278454, TRAPPC9, CHRAC1, TSNARE1, AC134682.1, LY6E, ENSG00000247317, MINCR, MAFA, ZC3H3, RN7SKP175, AC067930.8, SCRIB, PUF60, ENSG00000287222, CYC1, MIR6848, ZNF34, SMARCA2, PUM3, ENSG00000289552,
RFX3, ENSG00000232104, ENSG00000288963, RCL1, PLGRKT, CD274, UHRF2, SNAPC3, PSIP1, CCDC171, DENND4C, AL391834.2, RPS6, CAAP1, TZMP1, NDUFB6, SMU1, NFX1, UBAP2, ENSG00000288949, DNAI1, FAM219A, VCP, CCDC107, RMRP,
CREB3, TLN1, MIR6853, ZBTB5, FBXO10, EXOSC3, SHB, LINC01506, PABIR1, PTAR1, ZFAND5, ENSG00000288865, LOC101927234, C9orf40, ENSG00000203321, CARNMT1, RFK, KIF27, HNRNPK, RMI1, SECISBP2, GADD45G, ENSG00000285907, SYK, IARS1,
CENPP, NOL8, IPPK, FGD3, NINJ1, FAM120AOS, ZNF169, LINC02603, ERCC6L2-AS1, ERCC6L2, ZNF510, TDRD7, AL512590.3, XPA, TRMO, AL499604.1, ANP32B, SEC61B, ALG2, AL359710.1, SMC2, ELP1, ABITRAM, ENSG00000259953, FKBP15,
SLC31A1, RNF183, AL138895.1, ATP6V1G1, PHF19, STOM, LOC102723324, TTLL11, RBM18, MRRF, RABGAP1, ENSG00000286718, MIR181A2HG, GOLGA1, HSPA5, HSPA5-DT, RALGPS1, LRSAM1, RPL12, TOR2A, DPM2, PTGES2, PTGES2-DT, TRUB2, COQ4,
DYNC2I2, NUP188, DOLK, ENSG00000179082, LINC01503, LOC124900275, NTMT1, TOR1A, C9orf78, USP20, ENSG00000288956, ABL1, NUP214, ENSG00000289000, TTF1, GTF3C5, LOC105376306, SURF6, CACFD1, VAV2, RNU6ATAC, LOC105376314, MRPS2, PIERCE1, PMPCA,
ENTR1, NOTCH1, NALT1, MIR4674, SNHG7, RABL6, CCDC183-AS1, PHPT1, ENSG00000288873, MAMDC4, SAPCD2, SSNA1, ANAPC2, TUBB4B, TOR4A, NRARP, GTPBP6, P2RY8, AKAP17A, PNPLA4, ENSG00000285679, TBL1X, LOC105373133, AC079171.1, TCEANC,
GEMIN8, CLTRN, ENSG00000285602, CA5BP1, SYAP1, PPEF1, MBTPS2, SAT1, SAT1-DT, LOC127933115, ZFX, ZFX-AS1, POLA1, RPGR, MID1IP1, AF241728.2, ENSG00000238123, BCOR, USP9X, ENSG00000288759, UBA1, CDK16, USP11, ZNF41, ENSG00000196741,
TIMP1, ZNF630, AC244636.3, PORCN, PORCN-DT, RBM3, AC115618.1, SLC35A2, PIM2, WDR45, GSPT2, TSPYL2, KDM5C, PHF8, AMER1, AL356317.2, AL034397.2, YIPF6, ENSG00000289038, SNX12, IL2RG, ENSG00000285171, TAF1, OGT, RPS4X,
FTX, ENSG00000277922, MAGT1, PGK1, ATP7A, ENSG00000248503, CSTF2, BTK, RPL36A, RPL36A-HNRNPH2, ARMCX5, ARMCX5-GPRASP2, MORF4L2, ENSG00000231154, TSC22D3, NXT2, ENSG00000289870, ALG13, SLC25A5, SLC25A5-AS1, NKRF, ENSG00000289864, NKAP, CUL4B, ENSG00000235189,
AIFM1, AL139234.1, ZNF280C, RAP2C, RAP2C-AS1, RBMX, ATP11C, IDS, EOLA1, ENSG00000241489, EOLA1-DT, RPL10, AC245140.2, FUNDC2, ZFY, DDX3Y, TXLNGY, BCORP1, AC009494.2

Transcription factor: POU2F2 (POU class 2 homeobox 2)
